Organism: Macaca mulatta
Source: Gene Ontology annotations
Aspect: biological process
Evidence codes: IBA biological aspect of ancestor; IEA electronic annotation

Genes annotated directly (3):
- ZC3H6 (zinc finger CCCH-type containing 6): involved in, IBA
- ZC3H4 (zinc finger CCCH-type containing 4): involved in, IEA; IBA
- ZC3H8 (zinc finger CCCH-type containing 8): involved in, IBA

Genes annotated directly: involved in, IEA (4):
- WDR82 (WD repeat domain 82)
- SUPT4H1 (SPT4 homolog, DSIF elongation factor subunit)
- SUPT5H (SPT5 homolog, DSIF elongation factor subunit)
- F6RTA2

Further genes annotated to more specific terms (13):
CDKL5, HEXIM1, HNRNPU, NELFA, NELFB, NELFCD, NELFE, PARP1, PPP1CA, PPP1R10, RECQL5, RNF168, VHL

GO term: negative regulation of DNA-templated transcription, elongation
Any process that stops, prevents, or reduces the frequency, rate or extent of transcription elongation, the extension of an RNA molecule after transcription initiation and promoter clearance by the addition of ribonucleotides catalyzed by a DNA-dependent RNA polymerase.
Identifier: GO:0032785
Synonyms: negative regulation of DNA-dependent transcription, elongation; negative regulation of transcription elongation, DNA-dependent
Parent terms: is a regulation of DNA-templated transcription elongation; is a negative regulation of DNA-templated transcription
Regulates: negatively regulates DNA-templated transcription elongation
Child terms with annotated genes: negative regulation of transcription elongation by RNA polymerase II (13)
